Organism: Homo sapiens
Source: Harmonizome dataset COMPARTMENTS Text-mining Protein Localization Evidence Scores
Set type: cellular component
Association: protein-cellular component associations from automated text-mining of biomedical literature
Measurement: association by text-mining

Genes (40):
- TSPO (translocator protein)
- CELSR3 (cadherin EGF LAG seven-pass G-type receptor 3)
- BFSP2 (beaded filament structural protein 2)
- RPE (ribulose-5-phosphate-3-epimerase)
- AP2B1 (adaptor related protein complex 2 subunit beta 1)
- PECR (peroxisomal trans-2-enoyl-CoA reductase)
- JTB (jumping translocation breakpoint)
- APC2 (APC regulator of Wnt signaling pathway 2)
- IMPACT (impact RWD domain protein)
- ZBTB17 (zinc finger and BTB domain containing 17)
- CPE (carboxypeptidase E)
- DYNLL1 (dynein light chain LC8-type 1)
- AP2S1 (adaptor related protein complex 2 subunit sigma 1)
- AP1S1 (adaptor related protein complex 1 subunit sigma 1)
- FDPS (farnesyl diphosphate synthase)
- CDIPT (CDP-diacylglycerol--inositol 3-phosphatidyltransferase)
- CPEB1 (cytoplasmic polyadenylation element binding protein 1)
- DECR1 (2,4-dienoyl-CoA reductase 1)
- SPX (spexin hormone)
- NCF4 (neutrophil cytosolic factor 4)
- MTO1 (mitochondrial tRNA translation optimization 1)
- LRP5 (LDL receptor related protein 5)
- NUMBL (NUMB like endocytic adaptor protein)
- OSTC (oligosaccharyltransferase complex non-catalytic subunit)
- DDX5 (DEAD-box helicase 5)
- ENPP2 (ectonucleotide pyrophosphatase/phosphodiesterase 2)
- SLC25A3 (solute carrier family 25 member 3)
- FDXR (ferredoxin reductase)
- TP53INP1 (tumor protein p53 inducible nuclear protein 1)
- TXN (thioredoxin)
- RHO (rhodopsin)
- STOM (stomatin)
- GZMM (granzyme M)
- CLPP (caseinolytic mitochondrial matrix peptidase proteolytic subunit)
- TFAP2A (transcription factor AP-2 alpha)
- NME3 (NME/NM23 nucleoside diphosphate kinase 3)
- TSKU (tsukushi, small leucine rich proteoglycan)
- NME4 (NME/NM23 nucleoside diphosphate kinase 4)
- TBK1 (TANK binding kinase 1)
- SHMT1 (serine hydroxymethyltransferase 1)

Gene set: phycobilisome
Any of the granules, approximately 32 nm x 48 nm and consisting of highly aggregated phycobiliproteins, that are attached in arrays to the external face of a thylakoid membrane in algae of the phyla Cyanophyta and Rhodophyta, where they function as light-harvesting devices in photosynthesis. Excitation energy in the phycobilisome flows in the sequence: phycoerythrin, phycocyanin, allophycocyanin before passing to the antenna chlorophyll of photosystem II. (Gene Ontology, GO_0030089)
